Organism: Mus musculus
Source: Gene Ontology annotations
Aspect: molecular function
Evidence codes: IDA direct assay; IEA electronic annotation; IGI genetic interaction; ISO sequence orthology; NAS non-traceable author statement

Genes annotated directly (3):
- Cdk1: enables, IDA (has input Des) PMID:27565725; IEA; ISO
- Cdk10: enables, IGI with Ccnq PMID:24218572; IEA
- Cdk2: enables, IDA (has input Akt1) PMID:24670654; IEA; ISO

Complexes and other annotated entities (1):
- Cyclin A2-CDK1 complex: enables, NAS PMID:1312467

Further genes annotated to more specific terms (26):
- Ccnd3 (cyclin D3)
- Ccnh (cyclin H)
- Ccnk (cyclin K)
- Cdk11b
- Cdk12
- Cdk13
- Cdk14
- Cdk15
- Cdk16
- Cdk17
- Cdk18
- Cdk19
- Cdk20
- Cdk4
- Cdk5
- Cdk6
- Cdk7
- Cdk8
- Cdk9
- Cdkl1
- Cdkl2
- Cdkl3
- Cdkl4
- Cdkl5
- Mok
- Vrk3

GO term: cyclin-dependent protein kinase activity
Cyclin-dependent catalysis of the phosphorylation of an amino acid residue in a protein, usually according to the reaction: a protein + ATP = a phosphoprotein + ADP.
Identifier: GO:0097472
Parent terms: is a protein kinase activity
Child terms with annotated genes: cyclin-dependent protein serine/threonine kinase activity (29)
